Organism: Gallus gallus
Source: Gene Ontology annotations
Aspect: biological process
Evidence codes: IEA electronic annotation

Genes annotated directly (1):
- IGFBP5 (insulin like growth factor binding protein 5): involved in, IEA

Further genes annotated to more specific terms (5):
- FGF8 (fibroblast growth factor 8)
- SIRT2 (sirtuin 2)
- HDAC4 (histone deacetylase 4)
- FGF3 (fibroblast growth factor 3)
- TWIST1 (twist family bHLH transcription factor 1)

GO term: negative regulation of muscle tissue development
Any process that stops, prevents or reduces the frequency, rate or extent of muscle tissue development.
Identifier: GO:1901862
Synonyms: down regulation of muscle tissue development; down-regulation of muscle tissue development; downregulation of muscle tissue development
Parent terms: is a negative regulation of developmental process; is a regulation of muscle tissue development
Regulates: negatively regulates muscle tissue development
Child terms with annotated genes: negative regulation of striated muscle tissue development (5)
